Organism: Homo sapiens
Source: Harmonizome dataset GeneRIF Biological Term Annotations
Set type: biological term
Association: gene-biological term associations from literature-supported statements describing functions of genes
Measurement: association by literature curation

Genes (15):
- TGOLN2 (trans-golgi network protein 2)
- PRDX4 (peroxiredoxin 4)
- VWF (von Willebrand factor)
- TARDBP (TAR DNA binding protein)
- ALB (albumin)
- F13A1 (coagulation factor XIII A chain)
- GOLGA2 (golgin A2)
- MICA (MHC class I polypeptide-related sequence A)
- TXNDC5 (thioredoxin domain containing 5)
- PDIA3 (protein disulfide isomerase family A member 3)
- ERO1A (endoplasmic reticulum oxidoreductase 1 alpha)
- LYZ (lysozyme)
- GLRX (glutaredoxin)
- ADAMTS13 (ADAM metallopeptidase with thrombospondin type 1 motif 13)
- PRNP (prion protein (Kanno blood group))

Set: disulphide
